Gene set: GATA1 19941827 ChIP-Seq MEL86 Mouse
Species: Mus musculus
Database: Enrichr library ChEA 2022
Study: PMID:19941827
Set type: target genes near binding peaks of a transcription factor in ChIP experiments
Resource: https://maayanlab.cloud/chea3/

Genes (1519):
Myo18a, Mbnl2, Fkbp15, Aqp7, Paxip1, Hdac7, Nr1i2, Gas7, Kcnb1, Kif1b, Sh3tc2, Vcpip1, Bckdhb, Apod, Gcnt2, Plcg2, Ephb3, Erh, Sorbs1, Mrpl37, Dhrs11, Ahnak, Slc12a7, Gnal, Dhx58,
Thbs2, Smyd3, Cnr2, Nmnat2, Cdk19, Ltbp4, Rcc2, Cnr1, Mtus2, Amn, Vsx2, Cela1, Smcr8, Azin1, Rab3d, Spesp1, Adh7, Rgs12, Lipc, Spata2, Slc10a4, Plk3, Tbc1d7, Bcl2l13, Bcl2l11,
Eif3g, Atp2c2, Tcf7l2, Elavl1, Nap1l1, Ano6, Sec22b, Lhx1, Ncoa1, Acvrl1, Glra2, Magix, Phox2a, Ccr3, Galnt2, Ezh2, Anxa13, Kcna4, Ddx27, Adcy6, Anxa9, Rfwd3, Depdc5, Eid2, Slc44a1,
Ccdc32, Mtmr3, Mmp27, Tmbim6, Fam117b, Wipf1, Zp2, Acbd3, Zc3h12c, Celsr2, Rnf14, Klhl36, Tmcc3, Slc18a2, Arhgef12, Calm1, Rap1gap2, Fbxl22, Mab21l2, Dnajb12, Anapc7, Sf3b4, Lif, Tmod1, Ablim3,
Podxl, Nacc2, Slc16a10, Tcf20, Cpz, Tbc1d15, Rapgef1, Lysmd4, Adam19, Ercc4, Shroom3, Trpm2, Pdgfa, Rasa2, Pde11a, Fhdc1, Cd300lg, Susd2, Anxa3, Tmem60, Acvr1b, Mylk3, Pla2g2c, Cnst, Adpgk,
Padi6, Tmem174, Hip1, Elavl3, Xrcc3, Amotl1, Bcas3, Myh7b, Pcp4l1, Eln, Golph3l, Ttc34, Kpna3, Vps35, Rev1, Pde4dip, Ankrd44, Sema5b, Slc15a1, Hpcal1, Ctnnbl1, Rcan2, Rnf130, Ryr1, Etv5,
Ccdc24, Tab2, Dtnbp1, Cpsf4l, Tgif2, Arfgap2, Disc1, Ap1m2, Edc3, Sobp, Sdr42e1, Gja8, Cdkn1a, Dcaf17, Ifne, Icam5, Heyl, Mapk1, Osbpl1a, Man2b1, Arvcf, Cd160, Ccdc126, Mbd2, Wipf2,
Foxr1, Ppargc1b, Mrpl4, Sh3yl1, St3gal1, Tbx3, Gtpbp4, Wnk2, Ggta1, Dvl3, Sun1, Wasf2, Sox8, Tmem53, Sfrp1, Tbx4, Ttc9, Tsnax, Cd244a, Pard3, Pgm1, Stk38, Ahdc1, Acoxl, Mc3r,
Zbtb25, Zmat4, Uncx, Spns2, Atxn7l1, Gusb, Sec14l1, Larp1b, Ankrd23, Etfdh, Bcdin3d, Anapc10, Zfpm1, Galr1, Mypn, Cfdp1, Ankrd33b, Cel, Cd69, Syt6, Hhex, Hs3st2, Trim62, Capza2, Tmem39a,
Krt80, Rnf8, Ndrg1, Nfkb2, Pdcd11, Tnfaip2, Lsm3, Rpl7l1, Serpine1, Hdac11, Per2, Qrich2, Ankrd48, Cib4, Agbl5, Casp7, Add2, Fermt3, Jak2, Arl5b, Slc1a3, Aqp1, Cort, Stab2, Filip1,
Pigk, Ikzf1, Afap1l2, Tab1, Ddx23, Lactb, Pip4k2a, Rgs18, Fmod, Fosl2, Klhdc8a, Ankrd69, Fnip1, Rhoh, Med19, Bcl11a, Prkag2, Ccdc18, Syt13, Prkcq, Ip6k3, Tspan33, Prdm14, Hk2, Dok4,
Ankrd2, Lims1, Eif4enif1, Slc17a3, Gpc3, Pacsin2, Vps37b, Macrod1, Tecta, Parp11, Ptpru, Spg7, Cmbl, Ldhd, Appl2, Kifc3, Ptp4a3, Fabp1, Ace, Adrb2, Fmo5, Cbfa2t2, Atxn1, Cr1l, Max,
Pigm, Naga, Nphp1, Ctss, Shox2, Jup, Cdk17, Naa25, Tigd4, Med4, Pus1, Uck2, Arl6ip1, Aqp2, Gata2, Usp38, Elovl3, Npr2, Lix1l, Rapgef5, Rab4a, Etnk1, Hace1, Dpy19l1, Mapk14,
Ttbk2, Sh3bgrl3, Aldh1b1, Med10, Foxo3, Amt, Adipor2, Polr3e, Phc3, Cst7, Slc30a7, Scmh1, Stxbp4, Sp140, Ly86, Rap1gds1, Cntnap1, Kdelr2, Atoh8, Zbtb16, Thy1, Mybpc3, Fam133b, Spryd4, Mfap2,
Gpm6a, Cdc42ep2, Cnpy1, Dnajc5b, Dlg2, Zbtb17, Ctsf, Notch4, Kl, Rpia, Arhgef10l, Slc14a2, Nup160, Tbx2, Stk35, Nfyc, Rac2, Ryr2, Oxgr1, Coil, Ppp1r15b, Sox6, Tnfrsf11a, Lnx1, Klhdc4,
Tacr2, Pak6, B4galt6, Chac2, Il10, C2cd4a, Chordc1, Sema4f, Ajap1, Kif26a, Arsg, Pgm5, Srrm2, Cdkn2d, Arhgap40, Prkar2b, Lrpap1, Map2k6, Cdk5rap3, Arnt, Aff4, Limd2, Svil, Camkv, Ddx1,
Slc1a2, Kcnj12, Ndufb9, Otud3, Arhgap25, Klhl22, Prg2, Slc35f3, Wdr45, Zan, Kit, Ndel1, Trim8, Sir2l1, Ccdc112, Hspa12b, Traf6, Eif3d, Sla, Txnip, Nptn, Smarcal1, Insl6, Tyk2, Bcl11b,
Ypel5, Glul, Mthfr, Wnt3a, Pias3, Odc1, Cd274, Hmgcr, Bcl7a, Mier3, Dleu7, Rspo4, Higd1b, Ldlr, Slc41a3, Tor1aip2, Psat1, Cimap1d, Esr2, Parvg, Pou3f1, Serping1, Klf11, Rxfp2, Mdga1,
As3mt, Slc7a14, Gsto2, Ehd1, Lrrc26, C8b, Kifc1, Foxn3, Vwf, Mboat2, Commd4, Sufu, Capzb, Eed, Naa15, Insig1, Cep57, Lgr5, Sfi1, Capn3, Tph2, Dscaml1, Birc3, Rnf181, Ptprb,
St3gal5, Cpxm2, Pgbd5, Cd82, Scg2, Rps15, Raver1, Maml2, Prpf18, Ptpn12, Des, Unk, Hspbap1, Plxnc1, Triap1, Cdc42bpb, Birc2, Gc, Iqgap2, Orai1, Btrc, Aqp6, Aftph, Slc35f4, Csf3,
Atg4d, Sp100, Zglp1, Prr5, Spaca3, Fabp3, Cdca2, Dync1i2, Hmgn5, Rnf125, Smad7, Slc12a2, Rgs2, Piwil4, Ppp2r1b, Alkbh8, Arid1b, Fam13b, Arhgef7, Ptprj, Slc46a3, Adamts20, Necap1, Fam50b, Nln,
Ccdc6, Ezr, Bdh1, Ahctf1, Calhm2, Tpcn1, Khdrbs3, Bnip2, Skil, Chrm4, Epn2, Tdrd9, Marveld1, Slc44a5, Dnajc27, Arhgap5, Eya3, Rab4b, Slc7a1, Lcp2, S1pr2, Flt3, Smpd3, Ctsz, Dusp5,
Cbfa2t3, Dr1, Axin2, Pdzd2, Ngf, Pop4, Acacb, Syt2, Clec10a, Txnl1, Nme7, Msto1, Qrfp, Zbtb2, Sstr5, Grifin, Atp2b1, Mtmr11, P4ha1, Sec61b, Ank3, Kdm2b, Pou4f2, Gnaq, Bfsp1,
Irs2, Aff3, Gstcd, Cd3d, Gng4, Mical3, Ebf4, Fntb, Mat2a, Fermt2, Gtf3a, Rab6b, Rpn1, Anln, Cdc37, Ccnd3, Ubl3, Fam89a, Sfxn4, Itgb5, Lpar3, Smg1, Pou2f3, Alox5, Htr1d,
Senp1, Kctd10, Minpp1, Setdb1, Tbc1d4, Sidt2, Trak1, Ankrd55, Gspt1, Gp6, Mtmr2, Dgkh, Adamts7, St8sia4, Megf11, Glb1, Xcl1, Smad6, Pkp1, Abcb9, Iffo2, Fbxo30, Bola3, Phc1, Ap1s1,
Rbm34, Plg, Pigc, Gfra4, Nup210l, Dnpep, Gab1, Ulk4, Qtrt1, Ddx47, Pisd, Zfyve28, Pex5, Sik1, Adra2a, Mtmr12, S1pr5, Vps45, Farp2, Klhl12, Olfm2, Chd4, Barhl1, Gapvd1, Ints2,
Oprd1, Vgll4, Agpat4, Rpl13, Pebp1, Cand1, Wsb1, Ecm1, Arfgef1, Gsn, Pip5k1b, Gprc5b, Mex3d, Pyroxd2, Glrx3, Clstn1, Rnf145, Casp8, Sntg1, Kcnk3, Gp1ba, Pla2g12b, Ssbp3, St6galnac3, Wnt3,
Wasf1, Slc2a9, Rapgef3, Col4a2, Gcnt1, Sox5, Timp2, Hbp1, Gle1, Boc, Rpl27, Itgb1, Ptx3, Map4k3, Bpgm, Gadd45a, Nkx3-1, Adcy9, Prom1, Slc45a4, Ube2l6, Rad51, Prss23, Hbs1l, Igfl3,
Cttnbp2nl, Ptgfrn, Asprv1, Plxna1, Mylip, Sack1c, Atrnl1, Maml3, Oxr1, Spp2, Gfpt2, Gpr139, Cep164, Abat, Cep68, Ropn1l, Tnrc6b, Rptor, Dyrk1a, Sipa1l2, Slc7a7, Ttc27, Ndfip1, Hps6, Asph,
Runx1, Sacs, Itsn1, Snca, Ttc23l, Szt2, Esrrb, Clint1, Slamf9, Glcci1, Adsl, Slc8a3, Fam131b, Golph3, Stx7, Pabpc1, Cks1b, Artn, Azi2, Cdhr3, Src, Ntn4, Slc2a3, Pdcd4, Bod1,
Cenpo, Pds5a, Mxi1, Nfatc2ip, Noc4l, Pef1, Ikbke, Mtss1, Ctbp1, Lama3, Nmd3, Kctd16, Rrm2, Irs1, Gna14, Ebpl, Bmper, Sart3, Rbm20, Agpat3, Cmya5, Lman2, Slc25a44, Acsbg1, Serpine2,
Myl4, Tfdp2, Pde6a, Plekhg3, Fbxw7, Haao, Acsl6, Mgst2, Abr, Spc24, Ccdc142, Trmt2a, Avpr1b, Ccin, Nav1, Spaca1, Clec16a, Hey1, Ppp2r5e, Nin, Tnk1, Zbtb7b, Acot7, Il13, Akap8l,
Nudt17, Scgb1a1, Far2, Rictor, Polr3k, Il9r, Mylk, Egr1, Cited4, Gsx1, Nsmaf, Bcl9, Gstk1, Panx1, Rab11fip3, Bbs9, Abhd4, Dcbld2, Pitpnb, Fam78a, Cpeb4, Fscn2, Slc7a6, Tspan18, Kctd17,
Thsd4, Frem1, Xcr1, Phactr1, Rbm19, Ydjc, Cfap184, Vwc2l, Nfe2, Gnaz, Notch2, Chd1l, Padi4, Alk, Tmem154, Cplx2, Ehbp1l1, Entpd4, Plekho1, P2ry1, Angpt4, Tbxas1, Myzap, Shisa3, Ghitm,
Tgfbr1, Gpx4, Zic3, Tmem144, Exoc8, Efna2, Hck, Tbc1d14, Mrc2, Serpina11, Esrp1, Fam76b, Shd, Cep70, Csnk1d, Nckap1, Kdm4b, Ivns1abp, Kcnj5, Elk4, Fignl1, Lrp8, Snapin, Ikzf3, Sec16a,
Rtn4rl2, Sfn, Ift20, Cbx4, Coro1c, Ripk4, Ccdc57, Tle3, Nrp1, Tm4sf19, Rab33b, Agl, Slc11a2, Aqp9, Papln, Igsf21, Cfl2, Ppp1cc, Ccnyl1, Nherf1, Hsd3b2, Phospho1, Pkhd1l1, Fli1, Cuedc1,
Calcrl, Gcc2, Icam1, Cd47, Hoxc4, C1ql1, Setd6, Creb3l1, Dbx2, Nrap, Kri1, C1qa, Slc44a2, Prokr2, Veph1, Reln, Nos1ap, Usp3, Fnip2, Glis1, Nr2c2, Pla2g4f, Nckap5l, Pdha2, Rbp1,
Sfxn5, Iqsec1, Tpra1, Zeb2, Adam33, Herpud2, Grhl2, Rtp3, Cnn2, P2rx1, Kif6, Smndc1, Nprl3, Dgkd, Lrrc9, Ndufa12, Ermp1, Endod1, Hs6st1, Cds1, Grtp1, Gas2l1, Myl9, Dnm2, Grn,
Smyd1, Arf3, Plxna4, Ndufb3, Ankrd11, Chst15, N4bp2, Dmap1, Scml2, Pim1, Scamp5, Havcr2, Npc1, Nos3, Cyp4b1, Fap, Tbx5, Ergic1, S100g, Trub1, Bcl2l10, Sp2, Pde6h, Ppm1e, Rxra,
Pik3cb, Ehf, Slc19a1, Zcchc7, Nod2, Adrb1, Donson, Bid, Adam30, Rybp, Barhl2, Snx3, Add3, Pgk2, Zbtb34, Tsc1, Bpnt1, Pik3r6, Atp2b4, B3gnt2, Sgms1, Dnmt1, Wnt7b, Slamf1, Rad52,
Slc44a3, Ankrd39, Smn1, Samm50, Bub1b, Limk2, Dock3, Cpne2, Atp2a2, Mapk8ip1, Aqp4, Cela3b, Pabpn1l, Zmynd12, Zdhhc17, Gpr150, Lgals9, Bmp7, Slfnl1, Dock6, Dlgap4, Cdv3, Clic4, Caprin1, Ihh,
Asap1, Smarca4, Psma3, Rhpn1, Kcns2, Mtnr1b, Stat5a, Heatr1, Ncor2, Pcbp1, Spg21, Gtpbp2, Chga, Celf5, Pomc, Cbr3, Gzmb, Rbl1, Fbxl5, Chia1, Slc22a8, Kank2, Clcn5, Six2, Marcks,
Vps13b, Dpep1, Map3k8, Ubl4b, Ranbp9, Itgb7, Krr1, Galk1, Dcaf12, Angptl2, Hnrnpm, Adam12, Gde1, Slc46a1, Mapk9, Tmprss4, Gpr26, Il6, Ccr1, Slc22a15, Cx3cl1, Kcnj15, Pcdh1, Stim2, Ndst1,
Ranbp3l, Aldh8a1, Pstpip2, Tasp1, Myl1, Gbx1, Tmem63a, Mark3, Osbpl6, Ppm1d, Rps27, Usp9x, Adnp2, Skap2, Fzd4, Pik3r3, Rpap2, Meox1, Ubtf, Enc1, Phf21a, Kdm4d, Kcnn3, Gabrr1, Cnih4,
Bmp10, Abcg4, Fth1, Tgm6, Mdh1, Chst1, Dio1, Herc1, Cdc123, Cdh22, Ywhag, Ripk1, Phlda1, Pgam2, Ubap2, Rcor2, Csnk1e, Polr1e, Ccdc146, Ctla4, Ppp1r13b, Eif3a, Mrpl33, Abca1, Hnrnpf,
Poll, Atf1, Dhrs7, Col2a1, Tarbp1, Dock1, Zbtb7a, Scarb2, Gnai3, Cyp26c1, Sesn3, Adamtsl4, Myb, Pcyt1a, Il10rb, Rapsn, Myo1h, Lgals1, Nwd1, Hemgn, Grb10, Card11, Cish, Pygb, Rrp12,
Scn10a, Klc1, Rpl31, Nck2, Crtam, Nlrc3, Rhou, Tor3a, Mmrn1, Ndufa10, Mapre3, Col24a1, Nipbl, Hsph1, Epcam, Irf8, Ptms, Scn4a, Lrp12, Pdcd1lg2, Tnfrsf17, Tmem201, Tmem129, Sik2, Cd226,
Abcg2, Fem1c, Vtcn1, Ino80c, Stmn3, Zfyve21, Mff, Reep5, Lrch1, Chrna6, Stc2, Csnk1g2, Maneal, Pdzk1, Cul9, Tbc1d9, Hmcn1, Atf4, Slc6a4, Sec61a1, Nek6, Acadm, Fgr, Rbm44, Emg1,
Ppp1r2, Med13, Flywch2, Supt4a, Glra1, Otud7b, Cpne7, Iyd, Tnnt2, Klhl25, Agk, Ankrd35, Endou, Mlkl, Inpp4a, Entpd8, Wipf3, Crispld2, Cttnbp2, Pdp2, Ets2, Keap1, Dhx9, Arap3, Cit, Dhdds,
Crb2, Dync2h1, Il3, Plek, Kcnj1, Hormad1, Neto2, Tmem123, Htr1a, Atp8a1, Plcd3, Rps15a, Myt1, Cdk15, Hgsnat, Slc6a6, Tnfaip8, Cd2, Aspg, Crygd, Slamf6, Vgll2, Il1r2, Tgfa, Cabp7,
Adora2a, Rab39b, Ubr2, Cnnm2, Asxl1, Syf2, Mysm1, Zswim6, Celf6, Tubb6, Pde4a, Phgdh, Tmc8, Psd, Best1, Cmpk1, Tmem65, Zmiz1, E2f3, Wipi1, Traf3, Chmp1b, P4ha2, Frat1, Ranbp6,
Kbtbd3, Arb2a, Nt5c2, Hs3st6, Gtsf1l, Nnat, Man1a2, Cdkl4, Zmynd8, Irf2, Inhbb, Aldh1a3, Parvb, Kcng3, Rhd, Kdm3a, Mrm1, Ube3b, Dek, Cdc42ep4, Nmur1, Kcnk1, Echdc3, Ccnj, Xpnpep1,
Rnf19b, Acp6, Ralgapb, Sdsl, Snph, Map3k3, Tmem130, Rprd2, Btg1, Chrac1, Hk1, Cul4a, Umps, Pomp, Mtap, Cck, Bhlha9, Ephb4, Htr6, Pdlim4, B3gat3, Grb2, Insm1, Cdadc1, Ift57,
Star, Dhps, Flad1, Ifnar2, Ube2r2, Wdr37, Spry1, Wdr89, Bcl2, Cln8, Tmed1, Plxna2, Syt11, Prdm16, Socs7, Tom1l1, Plk5, Fam151a, Ncf4, Prodh, Tmem186, Haus1, Cdc6, Haus8, Tatdn3,
Lin52, Mpst, Impact, Slc24a1, Tor1a, Prokr1, Rp9, Mitf, Carm1, Amigo2, Irf2bp2, Sfxn1, Anp32e, Ecsit, Gypc, Prox2, Gja5, Far1, Hes1, Abhd12, Igsf10, Rph3al, Atp6v1c1, Cnn1, Got1,
Ube2e2, Tmem232, Rnf157, Litaf, Psmg4, Smtnl2, Nedd4l, Il33, Grk5, Atp2a3, Rab28, Trappc9, Ilf3, Hipk2, Eif3b, Ctsl, Rgs1, Prep, Galnt6, Sh3bp2, Cdh13, Upp1, Prph2, Man1c1, Nfatc1,
Cradd, Tmem14c, Tlcd1, Cwc15, Kif26b, Runx3, Hfm1, Rnf186, St6galnac5, Foxe3, Galc, Pdxp, Amhr2, Ano7, Slc10a6, Ccdc81, Pde4d, Crlf3, Mapkapk3, Apold1, Srgap3, Gpcpd1, Itga4, Rnf34, Cbln4,
Ldlrad3, Cobl, Fech, Mapre1, Mgat5, Exosc2, Zfand2a, Rap1b, Ubp1, She, Dock8, Uhrf1, Galnt10, Rreb1, Rab11a, Lrrc4, Mtch2, Tmco6, Fbxo48, Pus7l, Dnajb8, Slc48a1, Rpap3, Ugt1a1, Gpr35,
Ppfia4, Tusc1, Zdhhc23, Sh3pxd2a, Ctsk, Traf1, Zap70, Gfi1, Ahi1, Sec14l2, Pitpnc1, Dnajc15, Eif4g3, Psme3, Akr1d1, Impdh1, Sp7, Fshb, Mrps21, Stk25, Cpeb2, Gprin1, Matn3, Zc3hav1l, Tmem140,
Rph3a, Sp1, Usp39, Scn5a, Faah, Rdh8, Aqp3, Lamp1, Cse1l, Reg4, Prcp, Phldb3, Trh, Wasf3, Ywhaz, Cpd, Bcar3, Gmppb, Wdr26, E4f1, Usp1, Meis1, Acsl5, Angel2, Sipa1l3,
Tfdp1, Sec31a, Mgp, Tiam1, Lpgat1, Magi3, Eefsec, Tomm20, Cdrt4, Pgap1, Tfrc, Psen1, Fcer1a, Larp1, Cxcr1, Gpam, Gdap2, Aplp2
